# Hypopharyngeal Neoplasms

Organism: Rattus norvegicus
Source: Rat Genome Database disease ontology annotations
Evidence codes: ISO sequence orthology

Tumors or cancer of the HYPOPHARYNX.

Genes annotated directly (1):
- Sod2 (superoxide dismutase 2): susceptibility, ISO PMID:21940907

Identifier: DOID:9001607
Synonyms: hypopharyngeal neoplasm; hypopharyngeal tumor; hypopharynx neoplasm
Parent terms: is a Pharyngeal Neoplasms
